LYL1 (LYL1 basic helix-loop-helix family member)
Homo sapiens, ChEA3, GTEx co-expression library

Content: the 300 genes whose expression follows the factor's most closely across GTEx samples

Co-expressed genes (300):
KLF1, GATA1, MFSD2B, EPB42, HBM, SLC25A37, GYPC, TRIM58, GFI1B, LINC00570, R3HDM4, FBXO7, SLC25A39, MPP1, AHSP, DCAF12, OAZ1, GYPB, OR2W3, ABCC13, CR1L, FKBP8, RHD, TSPO2, IFIT1B,
TRIM10, HBD, RBM38, HPS1, BLVRB, SLC4A1, HBA2, RNF10, ADIPOR1, MARCHF8, NFE2, HBA1, PHOSPHO1, HMBS, HBB, GRK6, PRAM1, BPGM, OR51A7, SMIM1, NPRL3, CEBPE, HBQ1, CEACAM3, FAM117A,
E2F2, PSTPIP1, GRAP2, RNASEK, TMEM86B, GP9, WAS, LST1, RHCE, ARRB2, UBXN6, HCST, CDC34, GPSM3, VSTM1, CFP, CEACAM21, TYROBP, CD300C, PILRA, ALAS2, TCEANC, C19orf38, SIGLEC5, NCF1B,
GYPA, RHOG, LINC00853, PCED1B-AS1, SIGLEC7, VAV1, SNX20, BIN2, AOAH, NCF4, BCL2L1, UBA52, APOBR, SH3BGRL3, CA3-AS1, RNASE2, PF4, OR52B4, OSCAR, SIAH2, CD33, PGLYRP1, CD300LF, C11orf40, CDA,
ARHGAP9, RIN3, LILRA2, RGS19, CD300A, DEDD2, SPI1, NCF1C, NCF1, FGD3, HBZ, RAC2, OR52E4, FERMT3, PADI4, TREML1, LRRC25, TBC1D10C, CD300LB, SHISAL2A, PPBP, LILRB3, FCN1, LINC00528, MKRN1,
SIGLEC14, OR51J1, ASCC2, BST1, GMIP, OSBP2, RHAG, TANGO2, PELATON, TAGAP, IL2RG, RGL4, ARHGAP25, STRADB, ATOSB, LILRA1, PTCRA, CLEC4A, LINC00937, LY6G6F, C1orf162, SELPLG, SIRPB1, LIMD2, ANXA2R,
OR56A3, ACAP1, MIIP, FMNL1, ZNF746, SPTA1, JAML, DOK2, SHKBP1, NINJ2, TREML3P, CSF2RA, MEFV, EIF2AK1, RASGRP4, TSPAN32, ZDHHC18, S100Z, NCR1, ITGB2-AS1, MYO1F, OR52A1, APBB1IP, ITGAM, ADAM8,
IL12RB1, NCF2, TBXAS1, GPX1, CNPY3, DOK3, SIRPG, SIGLEC9, UBALD2, LILRA6, PIK3CG, RARA-AS1, ICAM3, DPEP2, TMIGD2, S1PR4, GPR141, ARL11, HCK, FRAT2, C3orf86P, AGTRAP, LSP1, LPAR2, GMFG,
OR52A5, COTL1, OR52Z1, CYBA, CKLF, C5AR2, ARHGAP45, TBC1D25, CYTH4, TREM1, TNFSF8, OR51B6, MAP2K3, OR52W1, NARF, MPIG6B, IGFLR1, TIPE2, ZBP1, QTGAL, H2BC11, ZNF394, TARM1, CCNDBP1, RFXANK,
ANKRD55, CD3D, IGSF6, NPL, STXBP2, MXD3, RELT, TMEM71, PIK3R5, CD2, SOWAHD, ITGB2, RAB44, RNF166, ADGRE3, LILRB2, C3AR1, NSUN3, OR51M1, CD244, ADGRG3, DEF6, CST7, FCER1G, OR51S1,
SLFN14, C16orf54, FUT7, SUPT4H1, XKR8, TRAF3IP3, CORO1A, LCP2, ARHGDIB, MIMS2, GLRX5, YPEL3, UNC13D, LINC02273, GAPT, DENND1C, PLBD1, DOK1, UBASH3A, ABTB1, GYPE, SENCR, NFE4, DHX34, SPNS3,
LINC01506, OR51Q1, H2BC4, CARD9, TUBB1, PEAK3, TAL1, ARMH1, JAK3, THEMIS2, B9D2, NHSL2, H3C4, FCGR1A, VASP, PDE6G, FGR, STX10, PYCARD, SAP25, DHRS13, PGS1, SLC12A9, AGO2, PPCDC
